GO term: positive regulation of NLRP3 inflammasome complex assembly
Species: Gallus gallus
Database: Gene Ontology annotations
Description: Any process that activates or increases the frequency, rate or extent of NLRP3 inflammasome complex assembly.
Identifier: GO:1900227
Synonyms: activation of NALP3 inflammasome complex assembly; positive regulation of NALP3 inflammasome complex assembly; up regulation of NALP3 inflammasome complex assembly; up regulation of NLRP3 inflammasome complex assembly; up-regulation of NALP3 inflammasome complex assembly; up-regulation of NLRP3 inflammasome complex assembly
Parent terms: is a positive regulation of protein-containing complex assembly; is a regulation of NLRP3 inflammasome complex assembly; part of positive regulation of inflammasome-mediated signaling pathway
Regulates: positively regulates NLRP3 inflammasome complex assembly
Aspect: biological process
Evidence codes: IBA biological aspect of ancestor; IEA electronic annotation; ISS sequence or structural similarity

Genes annotated directly (3):
- BTK (Bruton tyrosine kinase): involved in, ISS
- PPP2CB (protein phosphatase 2 catalytic subunit beta): involved in, ISS
- NEK7 (NIMA related kinase 7): involved in, IBA; IEA

Genes annotated directly: involved in, IEA (16):
- CD36 (CD36 molecule)
- BRCC3 (BRCA1/BRCA2-containing complex subunit 3)
- LATS2 (large tumor suppressor kinase 2)
- P2RX7 (purinergic receptor P2X 7)
- MARCHF5 (membrane associated ring-CH-type finger 5)
- ADCY7 (adenylate cyclase 7)
- PTPN22 (protein tyrosine phosphatase non-receptor type 22)
- PRKD1 (protein kinase D1)
- DHX33 (DEAH (Asp-Glu-Ala-His) box polypeptide 33)
- CASR (calcium sensing receptor)
- MYD88 (MYD88 innate immune signal transduction adaptor)
- LATS1 (large tumor suppressor kinase 1)
- ZDHHC5 (zinc finger DHHC-type containing 5)
- PPP2CA (protein phosphatase 2 catalytic subunit alpha)
- ZDHHC1 (zinc finger DHHC-type containing 1)
- TLR4 (toll like receptor 4)
